# sulfamethazine

Organism: Homo sapiens
Source: DSigDB
Evidence: PubChem bioassay activity

Targets (1):
- ESR1 (estrogen receptor 1): Potency 26.6032 uM
